microRNA set: ephrin receptor activity
Species: Homo sapiens
Database: miEAA, miRPathDB GO Molecular function mature

microRNAs (1):
hsa-miR-151a-3p
